hydrogen sulfide biosynthetic process
Saccharomyces cerevisiae S288C, Gene Ontology annotations

The chemical reactions and pathways resulting in the formation of hydrogen sulfide, H2S.

Identifier: GO:0070814
Synonyms: hydrogen sulfide anabolism; hydrogen sulfide biosynthesis; hydrogen sulfide formation; hydrogen sulfide synthesis; hydrogen sulphide biosynthesis; hydrogen sulphide biosynthetic process
Parent terms: is a sulfur compound biosynthetic process; is a hydrogen sulfide metabolic process
Aspect: biological process
Evidence codes: IDA direct assay; IEA electronic annotation

Genes annotated directly (1):
- CYS4 (cystathionine beta-synthase CYS4): involved in, IDA PMID:19531479

Genes annotated directly: involved in, IEA (5):
MET3, MET5, MET16, MET10, MET14
